bacterial-type flagellum basal body, C ring
Escherichia coli K-12, Gene Ontology annotations

Cytoplasmic ring located at the base of the bacterial-type flagellar basal body; acts as a rotor; includes three switch proteins, which generate torque and can change their conformational state in a bimodal fashion, so that the motor direction can switch between clockwise and counterclockwise.

Identifier: GO:0009433
Synonyms: flagellar basal body, C ring; flagellin-based flagellum basal body, C ring
Parent terms: is a cellular anatomical structure; part of bacterial-type flagellum basal body
Aspect: cellular component
Evidence codes: NAS non-traceable author statement

Genes annotated directly (4):
- cheY (chemotaxis protein CheY): located in, NAS PMID:17050923
- fliM (flagellar motor switch protein FliM): located in, NAS PMID:17050923; NAS PMID:21673657
- fliN (flagellar motor switch protein FliN): located in, NAS PMID:17050923; NAS PMID:21673657
- fliG (flagellar motor switch protein FliG): located in, NAS PMID:17050923; NAS PMID:21673657

Complexes and other annotated entities (2):
- Flagellar Motor Switch Complex, CCW variant: located in, NAS PMID:21673657
- Flagellar Motor Switch Complex, CW variant: located in, NAS PMID:17050923
